Organism: Homo sapiens
Source: Enrichr library Jensen COMPARTMENTS
Set type: proteins located in a subcellular compartment
Resource: http://compartments.jensenlab.org/

Genes (23):
ADAM8, AFAP1L1, ARHGEF5, CTTN, DBNL, FERMT3, FSCN1, GSN, HNRNPK, KIF9, LCP1, LPXN, PALLD, PTPN12, RHOU, SCIN, SH3GL1, SH3PXD2A, SH3PXD2B, SVIL, TPM4, VCAM1, WDR1

Gene set: Podosome
